PRDM8 (PR/SET domain 8)
Homo sapiens, ChEA3 tissue library, heart

Content: genes co-expressed with the factor in samples of this tissue

Co-expressed genes (300):
EPB42, ING4, CDPF1, FDXACB1, DNAJC17, CCDC134, CT476828.20, RNF25, TMEM253, ANKRD34A, PHOSPHO1, ZBED8, HPGDS, KLHL35, U2AF1L4, ACTL10, RBM14-RBM4, RP11-540D14.8, UBTFL9, GDF9, PTPRR, RP11-154D6.2, RP11-114H7.1, CTD-2192J16.24, AC004386.4,
PMS2P1, PMS2P2, ETV2, U91328.2, PMS2P4, CCDC9, SDR42E2, NAP1L5, RP11-618P17.4, HIGD2B, HNRNPA1P12, ST20-MTHFS, AC104389.1, RPL7AP64, UBTFL11, RP4-613B23.5, ATF4P4, ELL2P1, HSD17B7P2, RP11-628J14.1, ZNF599, MADCAM1, AC006033.22, PMS2P7, RP11-108F13.2,
UBQLN3, CCDC142, RP11-497H16.8, RPL7P9, RAD51AP2, C12orf57, FBXO47, SLC60A2P1, IL32, PLA2G12AP1, NTN5, CLIC4P1, FCRLB, PRCC, SUGP1, RPL24P7, CTC-360J11.4, RPGRIP1, CCDC163, RP11-382B18.3, ZNF890P, METTL14, CTD-2102P23.1, UBE2MP1, SHF,
RPL10P5, GAPDHP68, ZBTB17, CTD-2544L4.1, H2BC15, CCNJP1, TIMM9P3, UBTFL3, SMIM11B, HNRNPA1P73, SLC46A2, RP11-688H10.1, OR52W1, GMCL1P2, SDHCP1, RP11-403I13.10, ISCA2P1, LNP1, NAP1L1P2, PGAM1P3, IL23A, GPS2P2, ACTG1P24, RNF43, RP11-277P12.6,
AC003682.17, ZNF547, HELQ, ALOX12P1, SLC35G6, RP11-751K21.1, PXT1, GUCY1B2, DBF4P1, SMIM17, CDNF, KB-67B5.12, WBP1, IGKV3D-15, RFESD, ZNRD2, CD3G, AC003002.6, SUPT20HL2, C10orf62, C17orf67, UBTFL6, RP11-480G7.2, PCNX2, RP11-193H5.8,
TTLL9, RHOXF2B, RP11-792A8.1, RP11-43P5.1, NEK8, EIF4A2, HTATSF1P1, RPS7P4, HSD17B7, P2RY12, RP11-449L13.2, CTC-454I21.3, AC104389.2, C11orf91, RASD1, RP11-293B7.1, RPL21P8, RP11-181D18.4, ASS1P2, BOLA1, TMEM185AP1, PPFIA3, CCNK, RP11-564A8.4, UST,
ZSCAN23, AHSP, AC003973.1, AC074367.1, NXNL1, PDCD7, B9D1, HYAL3, RLN1, SEMA4A, CCDC89, RP11-358L22.2, SPPL2B, AC004980.7, H2BC27P, CCT6B, RP11-54D18.2, AL590762.11, PSG2, VSIG8, SLC16A14, IL5RA, TPM3P7, PPM1N, RP11-460G11.2,
DDX39B, ZNF2, GAPDHP69, CXorf65, TENT4A, EID2B, SLC9B1, XRCC6P2, SLU7, NDUFA2, UBAP2, ZC2HC1C, MISP, PPP4R1L, CHUK, ANAPC15, CHST8, TRIM67, CSKMT, HMGN1P14, TOR2A, LIMS4, PDE6B, MS4A3, MTHFD2P1,
ZNF696, C9orf43, SNHG32, ERICH6B, ATRAID, ABCG5, H2BC6, RP11-114H24.2, SPATA1, MSMP, GBP1P1, DBP, IHO1, NUTM2HP, ZNF628, POP4, ABCB5, IFT43, CFHR2, CTD-2006C1.10, CTD-2554C21.1, KRT10-AS1, HOXD1, TUBA5P, RAB43P1,
ZNF887P, TMEM234, MRPL55, COG8, PTGES3L-AARSD1, CYP3A7-CYP3A51P, C19orf81, RP11-302B13.1, PPP1R3E, ZNF821, CREB3L4, SNHG33, RP11-201K10.3, SAP30, CYB5D2, FBXL9P, RP11-578F21.6, IP6K2, AC010522.1, SPACDR, PLK5, AQP10, TRO, SSR4P1, RANBP1,
RP11-665C16.1, DEFA4, TRMT10A, TASL, AL590235.1, CHST5, MRPL37P1, AGTR2, MTCO3P11, ZNF487, CDKL1, RP11-572F4.1, RPS4XP6, DNAI7, TTC21A, RPL7AP60, CEP83, RP11-354K4.1, TTC39C, AFMID, SPHAR, RBMX, SPRTN, BIN3, HSPA13,
MTERF2, SEPTIN1, NCF1B, RCC1, ZNF446, CLCNKB, RP11-578F21.10, TMEM239, CMB9-22P13.1, DNAJB5P1, ZNF221, CCNB3, MINDY4, ZNF235, NOP58, RPL12P12, C2CD4B, HES1, RP5-1049N15.2, CLXN, DAAM1, IFT80, RP11-266L9.4, GRID2IP, PUS1
